external side of plasma membrane
Homo sapiens, Harmonizome dataset COMPARTMENTS Curated Protein Localization Evidence Scores

The leaflet of the plasma membrane that faces away from the cytoplasm and any proteins embedded or anchored in it or attached to its surface. (Gene Ontology, GO_0009897)

Set type: cellular component
Association: protein-cellular component associations by integrating evidence from manual literature curation
Measurement: association by literature curation

Genes (221):
FOLR2, GGT7, GGT5, PTPRC, GGTLC1, GGTLC3, FCN1, B4GALT1, TMEM123, AQP4, GGT2P, MCAM, ENOX2, CD59, CD244, PARD3, MUC17, GGT6, CD8A, GGT1, LILRB1, HYAL2, CUBN, ADA, CD19,
EFNA5, CD4, FCGR3A, CD3E, CD2, CD34, CD33, FOLR1, SLC22A11, NCAM1, GGTLC2, SERPINA5, SCUBE1, EPHA5, SLC2A4, GGTA1P, CCR5, PKHD1, FCRL6, NRCAM, AMOT, CD28, GPC4, CCR1, TGFBR3,
STAB2, CHRNB2, CEACAM5, LDLR, ACE, TLR4, ENG, ATP6AP2, SELP, THBS1, SEMA7A, VCAM1, THY1, ABCG1, TGFBR2, FGA, CA4, FGB, CHRNA4, SERPINE2, PLG, GPIHBP1, TNFRSF11A, CD276, FGG,
TAS2R16, IL2RB, CTLA4, IL2RG, HLA-DRB5, CD79A, ENPEP, ECE1, PCSK9, F10, BCAM, F3, ADAM9, CLPTM1, TNF, FCER2, CD79B, CXCL12, FCGR1A, S1PR1, FLT3LG, CCR4, CXCL10, CD40LG, ADGRE1,
GFRA3, IL12RB2, LGALS3, KCNJ3, SLAMF7, FAS, L1CAM, TLR2, KLRD1, IL4, BTLA, SLAMF1, CD40, SELL, CD9, CD274, TNFRSF14, FLT3, IL7R, FASLG, IL12RB1, DLK1, KDR, KIT, VSIR,
ROBO4, CD44, TNFRSF13B, CD48, TNFRSF13C, TNFRSF18, CCR7, CD5, ANO1, GSR, IL6, CHRFAM7A, CDH13, IL33R, P2RY12, MS4A1, MS4A2, IL13, CHRNA7, ITGB6, PLET1, ASTN1, CXCR3, APOE, GP1BA,
MFGE8, B2M, ADGRA3, HEG1, CXCR4, CXCR5, ITGB1, SCNN1A, ITGAE, ITGAM, ITGAL, ITGAV, ITGA6, ITGA5, ITGA4, ITGA3, ITGA2B, HLA-DQB2, FCER1G, SCNN1B, NLGN1, VWF, PDPN, CTSV, CD27,
CALR, FCER1A, ITGA2, PDCD1, SCNN1G, TFRC, ICOS, IL2RA, IL6ST, ITGA1, TMC1, SPN, ABCA1, CR2, CD69, UMODL1, TNFSF12, TNFSF13, GYPA, ARSA, CXCL9, TNFRSF4, ALCAM, CD74, SDC1,
FGF8, RTN4RL1, CD8B, CD86, CD83, CD80, TRPM8, LAMP1, VTCN1, RTN4RL2, IFNG, GLRA1, CD22, CD36, CD226, ICAM1, IL17A, ANPEP, LAG3, ANXA5, PDGFRA
